# Juvenile Amyotrophic Lateral Sclerosis

Organism: Rattus norvegicus
Source: Rat Genome Database disease ontology annotations
Evidence codes: ISO sequence orthology

A degenerative disorder affecting upper MOTOR NEURONS in the brain and lower motor neurons in the brain stem and SPINAL CORD. Disease onset is usually before the age of 25. Clinical manifestations include progressive weakness, atrophy, FASCICULATION, hyperreflexia, DYSARTHRIA, dysphagia, and eventual paralysis of respiratory function. Pathologic features include the replacement of motor neurons with fibrous ASTROCYTES and atrophy of anterior SPINAL NERVE ROOTS and corticospinal tracts.

Genes annotated directly (6):
- Plekhg5 (pleckstrin homology and RhoGEF domain containing G5): ISO from ClinVar PMID:25741868
- Erlin1 (ER lipid raft associated 1): ISO from ClinVar PMID:25741868
- Syne1 (spectrin repeat containing nuclear envelope protein 1): ISO from ClinVar PMID:25741868
- Als2 (alsin Rho guanine nucleotide exchange factor ALS2): ISO from ClinVar PMID:11586298
- Fus (Fus RNA binding protein): ISO from ClinVar PMID:19251627
- Spg11 (SPG11 vesicle trafficking associated, spatacsin): ISO from ClinVar PMID:25741868

Further genes annotated to more specific terms (2):
- Setx (senataxin)
- Sptlc1 (serine palmitoyltransferase, long chain base subunit 1)

Identifier: DOID:9000276
Synonyms: ALSJ; JALS; juvenile ALS
Parent terms: is a amyotrophic lateral sclerosis
Child terms with annotated genes: amyotrophic lateral sclerosis type 2 (1); amyotrophic lateral sclerosis type 4 (1); amyotrophic lateral sclerosis type 5 (1); juvenile amyotrophic lateral sclerosis type 27 (1)
